Structure: foregut
Species: Drosophila melanogaster
Database: Alliance of Genome Resources curated wild-type expression
Description: An anterior part of the alimentary canal derived from the ectoderm. It is lined on its luminal side by a impermeable cuticle. The proventriculus (cardia) is located at the junction between the foregut and midgut.
Identifier: FBbt:00005379
Parent terms: is a multi-tissue structure; is a gut section
Child terms with annotated genes: embryonic/larval foregut (435); adult foregut (58); pharynx (138); esophagus (228); salivary gland (777); embryonic foregut (703); epipharynx (325); hypopharynx (358); foregut muscle cell (3)
Further genes annotated only to more specific terms: 1505

Genes expressed here (6):
- ptc (patched): (embryonic stage 13, in situ reporter) PMID:11959822
- bin (biniou): (embryonic stage 16, immunohistochemistry) PMID:11691840
- bond (james bond): (adult stage, in situ reporter) PMID:26369287
- Cat (Catalase): (pupal stage P7, immunohistochemistry) PMID:15101064; (third instar larval stage L1, immunohistochemistry) PMID:15101064; 41 more
- N (Notch): (embryonic stage 17, RNA in situ) PMID:3123218
- wg (wingless): (embryonic stage 13, immunohistochemistry) PMID:1973634
